Organism: Homo sapiens
Source: miEAA, miRTarBase mature

microRNAs (17):
- hsa-miR-141-5p
- hsa-miR-145-5p
- hsa-miR-221-5p
- hsa-miR-3973
- hsa-miR-4433a-3p
- hsa-miR-4683
- hsa-miR-4768-3p
- hsa-miR-4786-5p
- hsa-miR-4793-5p
- hsa-miR-4794
- hsa-miR-5195-3p
- hsa-miR-520g-3p
- hsa-miR-520h
- hsa-miR-6502-3p
- hsa-miR-664a-5p
- hsa-miR-6888-5p
- hsa-miR-8073

microRNA set: SMIM17
